retinitis pigmentosa 56
Homo sapiens, Rat Genome Database disease ontology annotations

A retinitis pigmentosa that has material basis in mutation in the IMPG2 gene on chromosome 3q12.3.

Identifier: DOID:0110371
Synonyms: RP56
Parent terms: is a autosomal recessive disease; is a retinitis pigmentosa
Evidence codes: IAGP association of genotype and phenotype; ISS sequence or structural similarity

Genes annotated directly (1):
- IMPG2 (interphotoreceptor matrix proteoglycan 2): IAGP from ClinVar; IAGP from OMIM; IAGP from ClinVar PMID:16199547; 3 more
